Organism: Mus musculus
Source: Gene Ontology annotations
Aspect: biological process
Evidence codes: IMP mutant phenotype; IPI physical interaction

Genes annotated directly (11):
- Atm (ataxia telangiectasia mutated): acts upstream of or within, IMP PMID:17010969
- Cep63 (centrosomal protein 63): acts upstream of or within, IMP (occurs in spermatocyte) PMID:26158450
- Kash5 (KASH domain containing 5): acts upstream of or within, IPI with dynein complex PMID:24062341
- Majin (membrane anchored junction protein): involved in, IMP PMID:26548954
- Mei1 (meiotic double-stranded break formation protein 1): acts upstream of or within, IMP PMID:17010969
- Mlh1 (mutL homolog 1): acts upstream of or within, IMP PMID:17010969
- Spo11 (SPO11 initiator of meiotic double stranded breaks): acts upstream of or within, IMP PMID:17010969
- Terb1 (telomere repeat binding bouquet formation protein 1): involved in, IMP PMID:24413433; IMP PMID:26548954
- Terb2 (telomere repeat binding bouquet formation protein 2): involved in, IMP PMID:26548954
- Terf1 (telomeric repeat binding factor 1): acts upstream of or within, IMP PMID:17010969
- Ube2b (ubiquitin-conjugating enzyme E2B): acts upstream of or within, IMP PMID:17010969

Further genes annotated to more specific terms (4):
Sun1, Spdya, Fbxo47, Rad21l

GO term: meiotic telomere clustering
The cell cycle process in which the dynamic reorganization of telomeres occurs in early meiotic prophase, during which meiotic chromosome ends are gathered in a bouquet arrangement at the inner surface of the nuclear envelope proximal to the spindle pole body. This plays an important role in progression through meiosis and precedes synapsis.
Identifier: GO:0045141
Parent terms: is a telomere localization; is a chromosome organization involved in meiotic cell cycle; is a chromosome localization to nuclear envelope involved in homologous chromosome segregation
Child terms with annotated genes: meiotic telomere tethering at nuclear periphery (7)
